Organism: Homo sapiens
Source: ChEA3 tissue library, fibroblast
Content: genes co-expressed with the factor in samples of this tissue

Co-expressed genes (300):
FEZF1, POU3F1, RP11-216L13.16, TMEM114, SSTR3, CACNG7, FAM163B, UNC5A, CYP4F22, PRR36, HMX2, FUT5, SYNDIG1L, TMEFF1, ZIC2, SEMA5B, EPHA8, RP11-544M22.13, IGSF9B, GPC2, COL26A1, GRIK5, PRSS8, LARGE2, CDH1,
ADRA2B, TMEM278, CACNA2D2, PTPRZ1, ALPL, GPC3, IGLON5, LY6L, SPTBN2, VANGL2, HCN4, KCNQ2, DAZL, CYP2S1, CENPVL3, NECTIN1, PLPPR3, GPR25, CGN, CLDN6, BTBD17, HPN, PCDH1, RCOR2, CRB2,
GDPD2, GPRIN2, LRRN1, WNK2, SYT3, DENND1C, JPH4, SLC16A1, LINGO1, CBLC, CBX2, LSR, KNDC1, KCNK5, RNF44, NKAIN1, AC243734.1, UGT3A2, FGFR2, YBX2, IGDCC3, SBK1, EPHA1, MMP25, PRKCG,
GPC4, BHLHA9, SPINT1, WSCD1, PODXL, TJP3, LRATD2, GPR139, LHFPL4, MEX3A, SYT6, SLC29A1, FAM236A, ATP1A3, WFIKKN1, OPTC, GLDC, NOTCH1, LPCAT1, ERBB2, SALL2, CELSR3, AP1M2, GAL3ST3, RHBDL3,
N4BP3, GALNT17, CACNG5, PHC1, OTX2, ACTN3, SORL1, CCDC177, ARHGAP45, COL9A3, CDK18, SSC4D, RIMS4, CRYBG2, GH2, EIF4E1B, LRIG1, SDK2, CDH3, RP11-392E22.3, CDC42BPG, ECEL1P1, FGFBP3, CNMD, DDR1,
IGSF9, SEMA4C, NXPH2, MFSD6L, CHST4, KIF21B, PALM3, VRTN, CHST8, FXYD6, LRRC4B, CHGA, EPHX3, CD24, RAB11FIP4, F11R, EFNA2, SEMA4D, KIRREL2, CAMSAP3, FRAS1, CUZD1, SINHCAF, CDX4, RGMA,
JPH3, MYCN, NIPSNAP1, KDR, DSG2, HTR7, TCF3, NLGN4X, ZBTB12, ENTREP2, RHOXF1P2, HSD11B2, MYCL, LRRC61, ASTL, TSPAN33, MAPK4, FAM131B, KCNG3, MBTD1, HTR2C, CCDC88C, IGSF21, SMPDL3B, PNLIPRP2,
GLT1D1, ZSCAN10, TMEM151B, TUNAR, GABRB3, SSTR5, FGFR4, AIF1L, SLC32A1, ST14, GPR27, PTPRF, TENT5B, AKAP1, NUP210, EMX1, TAFA4, OLFM1, HTR1A, CACNA1B, SEMA3G, NGB, KLHDC7A, UNC13A, SLC7A3,
LRRK1, GJA1, SCGB3A2, SLC7A8, RP11-554D14.2, PROM1, ST6GAL1, SNRPN, SIT1, B3GNT7, TMEM125, CUX2, GRM4, B4GALNT3, ANO9, CATSPER4, CXADR, NELL2, MAL2, ADD2, MEGF10, MAP7, ROR1, SMO, SLC16A9,
COBL, CELSR2, RET, CAMKV, TMEM82, PRSS50, KDF1, MUPP, TNFRSF8, IQGAP2, ADGRL2, CLDN7, ZFP42, UPK3A, NEUROG3, KIF26A, TTLL12, MUC3A, NMRK2, RBM38, PHF21B, KRTCAP3, NALF2, ESPN, IGF2BP3,
LAMA1, PTPRD, BCL9, ST6GALNAC3, PROKR2, ARHGAP4, PFN3, ORM2, NRARP, UGT3A1, ADGRG5, FAM117A, PROKR1, IFNL4P1, ADCY5, IGSF3, AASS, ZIC3, SOX21, FGFR1, PRSS45P, FOXD3, FBN3, B4GALNT4, SLC2A3,
SCRT2, GRID2, CERS4, PLEKHG4B, SCNN1A, CACNA1H, LIN28A, TRIM24, HNRNPA1, SOX13, GRB7, AC027124.2, ADGRL1, IGFBP2, USH1G, GPRC5B, TMC6, CILP2, CD164L2, CHST13, ATP11A, FGFR3, IGFBPL1, HAS3, RIMS3

Transcription factor: LHX5 (LIM homeobox 5)
